Compounds and their targets, Probes & Drugs
Organism: Homo sapiens

PD140327: KDR (covalent; biochemical pActivity 8.62)
PD140293: KDR (covalent; biochemical pActivity 8.66)
PD140308: KDR (covalent; biochemical pActivity 8.72)
APATINIB: KDR (inhibitor)
compound T.14: KDR (inhibitor)
BJ-2412: KDR (inhibitor)
GW709042A: KDR (inhibitor; biochemical pActivity 7.38); TEK (inhibitor; biochemical pActivity 7.89; cellular pActivity 6.92); RET (inhibitor; biochemical pActivity 5.85)
VEGFR2 Kinase Inhibitor IV: KDR (inhibitor; biochemical pActivity 7.72); FLT1 (cellular pActivity 6.41); FLT4 (cellular pActivity 6.41)
Acrizanib: KDR (inhibitor; biochemical pActivity 7.76; cellular pActivity 7.76)
PF-00337210: KDR (inhibitor; drug target)
BARDOXOLONE: KEAP1 (binding agent, inhibitor; covalent; biochemical pActivity 7.0); PPARG (partial agonist; biochemical pActivity 8.0); NOS2 (inhibitor; covalent; biochemical pActivity 9.7; cellular pActivity 7.64)
RA839: KEAP1 (binding agent; biochemical pActivity 6.04); NFE2L2 (biochemical pActivity 5.22; cellular pActivity 6.85)
isoquinoline 17 [PMID: 30122040]: KEAP1 (binding agent; biochemical pActivity 7.1; cellular pActivity 7.22); NFE2L2 (biochemical pActivity 7.2; cellular pActivity 7.22)
Nrf2 (69-84): KEAP1 (binding agent; biochemical pActivity 7.48); NFE2L2 (biochemical pActivity 7.54)
CPUY192018: KEAP1 (binding agent; biochemical pActivity 7.69; cellular pActivity 7.48); NFE2L2 (biochemical pActivity 7.57; cellular pActivity 7.54)
compound 10 [PMID: 31411465]: KEAP1 (binding agent; biochemical pActivity 7.72)
biKEAP1: KEAP1 (binding agent; biochemical pActivity 8.07)
(R,S,R)-ML334: KEAP1 (biochemical pActivity 4.0)
PD174433: KEAP1 (biochemical pActivity 4.64); SIRT2 (biochemical pActivity 5.77)
PD095870: KEAP1 (biochemical pActivity 4.72); NFE2L2 (biochemical pActivity 4.72)
AChE-IN-65: KEAP1 (biochemical pActivity 4.72); NFE2L2 (biochemical pActivity 4.72); NSD2 (biochemical pActivity 5.16)
MIND4-17: KEAP1 (biochemical pActivity 4.78)
PD199160: KEAP1 (biochemical pActivity 4.89); NFE2L2 (biochemical pActivity 4.96)
P62-mediated mitophagy inducer: KEAP1 (biochemical pActivity 5.15); NFE2L2 (biochemical pActivity 5.15)
PD199158: KEAP1 (biochemical pActivity 5.25); NFE2L2 (biochemical pActivity 5.25)
PD199163: KEAP1 (biochemical pActivity 5.52); NFE2L2 (biochemical pActivity 5.54)
PD148094: KEAP1 (biochemical pActivity 5.54; cellular pActivity 5.54); NFE2L2 (biochemical pActivity 5.54; cellular pActivity 5.54); RTT109 (biochemical pActivity 5.57)
ML334 Analog: KEAP1 (biochemical pActivity 5.64); NFE2L2 (biochemical pActivity 5.64)
ML334: KEAP1 (biochemical pActivity 5.64; cellular pActivity 4.84); NFE2L2 (biochemical pActivity 5.64; cellular pActivity 4.84)
PD144586: KEAP1 (biochemical pActivity 5.76; cellular pActivity 6.03); NFE2L2 (biochemical pActivity 5.76; cellular pActivity 6.03); SQSTM1 (biochemical pActivity 6.04)
PD199161: KEAP1 (biochemical pActivity 5.82)
K67: KEAP1 (biochemical pActivity 5.82); SQSTM1 (biochemical pActivity 5.82); NFE2L2 (biochemical pActivity 5.21)
PD128131: KEAP1 (biochemical pActivity 5.96); NFE2L2 (biochemical pActivity 5.96)
PD199162: KEAP1 (biochemical pActivity 6.17); NFE2L2 (biochemical pActivity 6.16)
Keap1-Nrf2-IN-9: KEAP1 (biochemical pActivity 6.48; cellular pActivity 6.17); NFE2L2 (biochemical pActivity 6.48; cellular pActivity 6.17)
PD199167: KEAP1 (biochemical pActivity 6.62)
NXPZ-2: KEAP1 (biochemical pActivity 6.67); NFE2L2 (biochemical pActivity 6.67)
Keap1-Nrf2-IN-7: KEAP1 (biochemical pActivity 6.74; cellular pActivity 6.35); NFE2L2 (biochemical pActivity 6.74; cellular pActivity 6.35)
PD199169: KEAP1 (biochemical pActivity 6.82)
Keap1-Nrf2-IN-13: KEAP1 (biochemical pActivity 6.82); NFE2L2 (biochemical pActivity 6.82)
